succinyl-CoA:3-oxo-acid CoA-transferase activity
Pseudomonas aeruginosa PAO1, Gene Ontology annotations

Catalysis of the reaction: succinyl-CoA + a 3-oxo acid = succinate + a 3-oxo-acyl-CoA.

Identifier: GO:0008260
Synonyms: 3-oxoacid CoA-transferase activity; Succinyl-CoA:3-ketoacid-CoA transferase
Parent terms: is a CoA-transferase activity
Aspect: molecular function
Evidence codes: IEA electronic annotation

Genes annotated directly (1):
- dhcB (dehydrocarnitine CoA transferase subunit B): enables, IEA
